purine ribonucleoside catabolic process (GO:0046130)
Mus musculus, miEAA, GO Annotations indirect mature

microRNAs (11):
mmu-miR-301b-3p, mmu-miR-466e-5p, mmu-miR-362-3p, mmu-miR-19b-3p, mmu-miR-466a-5p, mmu-miR-181a-5p, mmu-miR-324-3p, mmu-miR-329-3p, mmu-miR-1187, mmu-miR-466p-5p, mmu-miR-590-3p
